TRIF-dependent toll-like receptor signaling pathway (GO:0035666)
Homo sapiens, miEAA, GO Annotations indirect mature

microRNAs (79):
hsa-miR-4694-3p hsa-miR-526b-5p hsa-miR-942-5p hsa-miR-129-5p hsa-miR-3611 hsa-miR-503-5p hsa-miR-4698 hsa-miR-34a-5p hsa-miR-4659a-3p hsa-miR-145-5p hsa-miR-3663-5p hsa-miR-3185 hsa-miR-192-5p hsa-miR-6746-5p hsa-miR-3658 hsa-miR-6805-5p hsa-miR-21-5p hsa-miR-501-5p hsa-miR-6777-3p hsa-miR-4694-5p hsa-miR-662 hsa-miR-7-5p hsa-miR-378a-5p hsa-miR-486-5p hsa-miR-630
hsa-miR-3191-3p hsa-miR-361-3p hsa-miR-1-3p hsa-miR-6821-3p hsa-miR-6848-5p hsa-miR-8085 hsa-miR-6846-5p hsa-miR-193b-3p hsa-miR-4738-3p hsa-miR-6867-5p hsa-miR-6513-3p hsa-miR-4639-3p hsa-miR-4279 hsa-let-7b-5p hsa-miR-6131 hsa-miR-548e-5p hsa-miR-30a-5p hsa-miR-2681-5p hsa-miR-146b-5p hsa-miR-6848-3p hsa-miR-574-5p hsa-miR-155-5p hsa-miR-6843-3p hsa-miR-6790-3p hsa-miR-4286
hsa-miR-146a-5p hsa-miR-4755-3p hsa-miR-181b-2-3p hsa-miR-215-5p hsa-miR-4707-3p hsa-miR-224-5p hsa-miR-6077 hsa-miR-23a-3p hsa-miR-6731-5p hsa-miR-4659b-3p hsa-miR-335-5p hsa-miR-32-5p hsa-miR-548g-3p hsa-miR-4742-3p hsa-miR-4455 hsa-miR-130a-5p hsa-let-7i-5p hsa-miR-221-3p hsa-miR-1468-3p hsa-miR-3178 hsa-miR-26b-5p hsa-miR-3679-3p hsa-miR-640 hsa-miR-8079 hsa-miR-95-5p
hsa-miR-7153-3p hsa-miR-23b-3p hsa-miR-23c hsa-miR-1245a
